Relations of Homo sapiens GREB1 in MSigDB transcription factor motif sets, through Pathway Commons

GREB1 has its expression controlled by AR; ESR1 [PMID 15345050, 18310284, 22558281, 23384675, 33405908, 33769548]; FOXO4; GATA1; GATA6; HSF1; HSF2; NR3C1; PGR; SOX9; TCF3; VDR; ZEB1.